spindle assembly
Homo sapiens, miEAA, miRPathDB GO Biological process mature

microRNAs (13):
- hsa-miR-193b-3p
- hsa-miR-324-5p
- hsa-miR-183-5p
- hsa-miR-221-3p
- hsa-miR-149-5p
- hsa-miR-615-3p
- hsa-miR-186-5p
- hsa-miR-340-5p
- hsa-miR-181b-5p
- hsa-miR-16-5p
- hsa-miR-92a-3p
- hsa-let-7b-5p
- hsa-miR-34a-5p
